# OPIATE

Organism: Homo sapiens
Source: DGIdb

Targets (6):
- NOS2 (nitric oxide synthase 2): NCI
- TH (tyrosine hydroxylase): NCI
- GRM2 (glutamate metabotropic receptor 2): NCI
- CCR2 (C-C motif chemokine receptor 2): NCI
- BDNF (brain derived neurotrophic factor): NCI
- CYP19A1 (cytochrome P450 family 19 subfamily A member 1): NCI
